Organism: Mus musculus
Source: TFLink, small- and large-scale evidence (part 1 of 4)

Targets (11370):
1110004F10Rik, 1500011B03Rik, 1600014C23Rik, 1700001O22Rik, 1700010I14Rik, 1700018B08Rik, 1700020L13Rik, 1700056E22Rik, 1700064H15Rik, 1700069L16Rik, 1700122O11Rik, 1810024B03Rik, 1810049J17Rik, 1810062G17Rik, 2010109A12Rik, 2010315B03Rik, 2210016L21Rik, 2310009B15Rik, 2310022A10Rik, 2310033P09Rik, 2310057M21Rik, 2310061I04Rik, 2410002F23Rik, 2510039O18Rik, 2610008E11Rik,
2610021A01Rik, 2610318N02Rik, 2810021J22Rik, 2810408A11Rik, 3110001I22Rik, 3110070M22Rik, 3110082J24Rik, 3300002I08Rik, 4833439L19Rik, 4921504E06Rik, 4930404H24Rik, 4930408O17Rik, 4930503L19Rik, 4930507D05Rik, 4930519G04Rik, 4930519P11Rik, 4930522L14Rik, 4930524J08Rik, 4930553M12Rik, 4930555F03Rik, 4930558K02Rik, 4930583I09Rik, 4931422A03Rik, 4933406P04Rik, 4933407L21Rik,
4933408J17Rik, 4933424G06Rik, 4933427D14Rik, 4933428G20Rik, 4933430I17Rik, 5530401A14Rik, 5730522E02Rik, 6330409D20Rik, 6430548M08Rik, 6430550D23Rik, 6820408C15Rik, 8030441M13Rik, 9130008F23Rik, 9230109A22Rik, 9430015G10Rik, 9430097D07Rik, 9530068E07Rik, A130057D12Rik, A230072I06Rik, A2m, A330017A19Rik, A430033K04Rik, A4galt, A630001G21Rik, A630076J17Rik,
A730061H03Rik, A830005F24Rik, A930002H24Rik, A930003A15Rik, A930033H14Rik, AA474408, Aaas, Aacs, Aadat, Aagab, Aak1, Aamdc, Aamp, Aanat, Aar2, Aars1, Aars2, Aarsd1, Aasdh, Aasdhppt, Aass, Aatf, Aatk, Abat, Abca1,
Abca17, Abca3, Abca4, Abca5, Abca7, Abca8b, Abcb10, Abcb1b, Abcb4, Abcb6, Abcb7, Abcb8, Abcb9, Abcc1, Abcc10, Abcc2, Abcc5, Abcc9, Abcd1, Abcd3, Abcd4, Abce1, Abcf1, Abcf2, Abcf3,
Abcg2, Abcg4, Abhd10, Abhd11, Abhd12, Abhd13, Abhd14a, Abhd14b, Abhd15, Abhd16a, Abhd17a, Abhd17b, Abhd17c, Abhd18, Abhd2, Abhd4, Abhd5, Abhd6, Abi1, Abitram, Abl1, Abl2, Ablim1, Ablim2, Abr,
Abraxas1, Abraxas2, Abt1, Abtb1, Abtb2, Abtb3, Acaa1a, Acaa1b, Acaa2, Acaca, Acacb, Acad10, Acad11, Acad12, Acad8, Acad9, Acadm, Acads, Acadsb, Acadvl, Acan, Acap2, Acap3, Acat1, Acat2,
Acbd4, Acbd5, Acbd6, Accsl, Acd, Acer2, Acer3, Ache, Acin1, Ackr1, Ackr3, Acly, Acmsd, Aco1, Aco2, Acot1, Acot11, Acot13, Acot2, Acot5, Acot7, Acot8, Acot9, Acox1, Acox3,
Acp1, Acp2, Acp3, Acp6, Acsbg1, Acsf2, Acsf3, Acsl1, Acsl3, Acsl4, Acsl6, Acss1, Acss2, Acss3, Actb, Actg1, Actl6a, Actl6b, Actn1, Actn2, Actn3, Actn4, Actr10, Actr1a, Actr1b,
Actr2, Actr3, Actr3b, Actr5, Actr6, Actrt3, Acvr1, Acvr1b, Acvr2b, Acy1, Acyp1, Ada, Adad2, Adam10, Adam11, Adam15, Adam17, Adam19, Adam23, Adam33, Adam5, Adam7, Adam9, Adamts1, Adamts10,
Adamts17, Adamts20, Adamts3, Adamts5, Adamts6, Adamtsl2, Adamtsl5, Adap2, Adar, Adarb1, Adarb2, Adat1, Adat3, Adck1, Adck2, Adck5, Adcy1, Adcy3, Adcy5, Adcyap1r1, Add1, Add2, Add3, Adgra1, Adgrb1,
Adgrb2, Adgrb3, Adgre5, Adgrg1, Adgrl1, Adgrl2, Adgrl3, Adgrv1, Adh5, Adh7, Adhfe1, Adi1, Adipor1, Adipor2, Adnp, Adnp2, Ado, Adora1, Adora2b, Adpgk, Adprh, Adprs, Adrb2, Adrm1, Adsl,
Adss1, Adss2, Aebp2, Aen, Afap1, Afdn, Aff1, Afg1l, Afg2a, Afg3l1, Afg3l2, Afmid, Aftph, Agap1, Agap2, Agap3, Agbl3, Agbl4, Agbl5, Agfg1, Agfg2, Aggf1, Agk, Agl, Ago1,
Ago2, Ago3, Agpat1, Agpat3, Agpat4, Agpat5, Agrn, Agrp, Agtpbp1, Agtr1a, Agtrap, Ahctf1, Ahcy, Ahcyl1, Ahcyl2, Ahdc1, Ahi1, Ahnak2, Ahrr, Ahsa1, Ahsa2, AI854703, AI987944, Aida, Aif1l,
Aifm1, Aifm2, Aifm3, Aim2, Aimp1, Aimp2, Aip, Aipl1, Aire, Airim, Ajap1, Ajm1, Ajuba, Ak1, Ak2, Ak4, Ak6, Ak7, Ak8, Ak9, Akap1, Akap10, Akap11, Akap12, Akap13,
Akap17b, Akap6, Akap8, Akap8l, Akip1, Akirin1, Akirin2, Akna, Akr1a1, Akr1b1, Akr1b10, Akr1b8, Akr1e1, Akr7a5, Akt1, Akt1s1, Akt2, Aktip, Alad, Alas1, Aldh16a1, Aldh18a1, Aldh1a2, Aldh1l2, Aldh3a2,
Aldh4a1, Aldh5a1, Aldh6a1, Aldh7a1, Aldh9a1, Aldoa, Alg1, Alg10, Alg11, Alg12, Alg13, Alg14, Alg2, Alg3, Alg5, Alg6, Alg8, Alg9, Alkbh1, Alkbh2, Alkbh3, Alkbh4, Alkbh5, Alkbh6, Alkbh8,
Alox12, Alox15, Alox5, Aloxe3, Als2, Alx3, Alyref, Alyref2, Amacr, Ambra1, Amd1, Amdhd1, Amdhd2, Amer1, Amer3, Amigo3, Ammecr1l, Amn1, Amot, Amotl1, Amotl2, Ampd2, Amph, Amt, Amy1,
Amz2, Anapc1, Anapc10, Anapc11, Anapc13, Anapc15, Anapc16, Anapc2, Anapc4, Anapc5, Anapc7, Ang, Angel1, Angel2, Angpt1, Angptl1, Angptl2, Angptl3, Angptl4, Ank, Ank1, Ank2, Ank3, Ankef1, Ankfy1,
Ankhd1, Ankib1, Ankle1, Ankle2, Ankmy1, Ankmy2, Ankra2, Ankrd10, Ankrd11, Ankrd12, Ankrd13a, Ankrd13b, Ankrd13c, Ankrd13d, Ankrd16, Ankrd17, Ankrd24, Ankrd26, Ankrd27, Ankrd28, Ankrd34c, Ankrd35, Ankrd37, Ankrd39, Ankrd40,
Ankrd42, Ankrd44, Ankrd45, Ankrd46, Ankrd50, Ankrd52, Ankrd54, Ankrd55, Ankrd6, Ankrd60, Ankrd63, Ankrd9, Anks1, Anks1b, Anks3, Anks6, Ankzf1, Anln, Ano1, Ano10, Ano3, Ano4, Ano6, Anp32a, Anp32b,
Anp32e, Antxr1, Antxr2, Anxa11, Anxa4, Anxa5, Anxa6, Aox3, Ap1ar, Ap1b1, Ap1g1, Ap1g2, Ap1m1, Ap1s1, Ap1s2, Ap1s3, Ap2a1, Ap2a2, Ap2b1, Ap2m1, Ap2s1, Ap3b1, Ap3b2, Ap3d1, Ap3m2,
Ap3s1, Ap3s2, Ap4b1, Ap4e1, Ap4m1, Ap4s1, Ap5m1, Ap5s1, Ap5z1, Apaf1, Apba1, Apba2, Apba3, Apbb1, Apbb2, Apbb3, Apc, Apc2, Apcdd1, Apeh, Apela, Apex1, Apex2, Aph1a, Aph1b,
Aph1c, Api5, Apip, Aplf, Aplp2, Apmap, Apoa5, Apobec1, Apobec3, Apod, Apoe, Apoh, Apoo, App, Appbp2, Appl1, Appl2, Aprt, Aptx, Aqp3, Aqp6, Aqp8, Aqp9, Aqr, Ar,
Araf, Arap1, Arb2a, Arc, Arcn1, Arel1, Arf1, Arf2, Arf3, Arf4, Arf5, Arf6, Arfgap1, Arfgap2, Arfgap3, Arfgef2, Arfgef3, Arfip1, Arfip2, Arfrp1, Arglu1, Arhgap1, Arhgap10, Arhgap11a, Arhgap12,
Arhgap17, Arhgap18, Arhgap19, Arhgap20, Arhgap21, Arhgap22, Arhgap23, Arhgap24, Arhgap26, Arhgap28, Arhgap29, Arhgap31, Arhgap33, Arhgap35, Arhgap39, Arhgap4, Arhgap42, Arhgap45, Arhgdia, Arhgdib, Arhgdig, Arhgef1, Arhgef10, Arhgef10l, Arhgef11,
Arhgef12, Arhgef15, Arhgef16, Arhgef17, Arhgef18, Arhgef19, Arhgef2, Arhgef28, Arhgef38, Arhgef39, Arhgef40, Arhgef7, Arhgef9, Arid1a, Arid1b, Arid3a, Arid3b, Arid4a, Arid4b, Arid5a, Arih1, Arih2, Ark2c, Ark2n, Arl10,
Arl14, Arl14ep, Arl15, Arl16, Arl2, Arl2bp, Arl3, Arl4a, Arl4c, Arl4d, Arl5a, Arl5b, Arl5c, Arl6, Arl6ip1, Arl6ip4, Arl6ip5, Arl6ip6, Arl8a, Arl8b, Armc1, Armc10, Armc2, Armc3, Armc5,
Armc6, Armc7, Armc8, Armc9, Armcx1, Armcx2, Armcx3, Armcx4, Armcx5, Armcx6, Armh1, Armh3, Armh4, Arnt, Arnt2, Arpc1a, Arpc2, Arpc3, Arpc5, Arpc5l, Arpp19, Arpp21, Arrb1, Arrb2, Arrdc1,
Arrdc2, Arrdc3, Arrdc4, Arsg, Arsi, Arsk, Art3, Art5, Artn, Arv1, Arvcf, Arx, As3mt, Asah1, Asap1, Asap3, Asb1, Asb13, Asb15, Asb3, Asb6, Asb7, Asb8, Ascc1, Ascc2,
Ascc3, Ascl1, Ascl4, Asf1a, Asf1b, Asgr1, Ash1l, Ash2l, Asic2, Asic3, Asl, Asns, Asnsd1, Aspdh, Asph, Asphd2, Aspm, Aspscr1, Asrgl1, Ass1, Aste1, Astn1, Asxl1, Asxl2, Atad2,
Atad2b, Atad3a, Atad5, Atat1, Ate1, Atf1, Atf2, Atf3, Atf4, Atf5, Atf6, Atf6b, Atf7, Atf7ip, Atg10, Atg101, Atg12, Atg13, Atg14, Atg16l1, Atg16l2, Atg2a, Atg2b, Atg3, Atg4a,
Atg4b, Atg4c, Atg4d, Atg5, Atg7, Atg9a, Atg9b, Atic, Atl2, Atl3, Atm, Atn1, Atoh1, Atosa, Atosb, Atox1, Atp10a, Atp10d, Atp11a, Atp11b, Atp11c, Atp13a1, Atp13a2, Atp13a3, Atp13a4,
Atp1a1, Atp1a3, Atp1b1, Atp1b2, Atp1b3, Atp23, Atp2a1, Atp2a2, Atp2b4, Atp2c1, Atp2c2, Atp4a, Atp5f1a, Atp5f1b, Atp5f1c, Atp5f1d, Atp5f1e, Atp5if1, Atp5mc1, Atp5mc2, Atp5mc3, Atp5me, Atp5mf, Atp5mg, Atp5mj,
Atp5mk, Atp5pb, Atp5pd, Atp5pf, Atp5po, Atp6ap1, Atp6ap2, Atp6v0a1, Atp6v0a2, Atp6v0c, Atp6v0d1, Atp6v0e, Atp6v1a, Atp6v1b2, Atp6v1c1, Atp6v1d, Atp6v1e1, Atp6v1f, Atp6v1g1, Atp6v1g2, Atp6v1h, Atp7a, Atp7b, Atp8a1, Atp8a2,
Atp8b1, Atp8b2, Atp8b5, Atp9a, Atp9b, Atpaf1, Atpaf2, Atpsckmt, Atr, Atraid, Atrip, Atrn, Atrnl1, Atrx, Atxn10, Atxn1l, Atxn2, Atxn2l, Atxn3, Atxn7, Atxn7l1, Atxn7l2, Atxn7l3, Atxn7l3b, AU041133,
Auh, Aunip, Aup1, Aurka, Aurkaip1, Aurkb, Auts2, Avl9, Avpi1, AW554918, Axdnd1, Axin1, Axin2, Axl, AY074887, Azi2, Azin1, Azin2, B230104I21Rik, B230217C12Rik, B230307C23Rik, B2m, B3galnt2, B3galt1, B3galt4,
B3galt5, B3galt6, B3glct, B3gnt5, B3gnt7, B3gnt8, B3gnt9, B4galnt1, B4galnt2, B4galnt4, B4galt1, B4galt2, B4galt3, B4galt5, B4galt6, B4gat1, B930094E09Rik, B9d1, B9d2, Baalc, Babam1, Babam2, Bacc1, Bace1, Bace2,
Bach1, Bach2, Bad, Bag1, Bag4, Bag5, Bag6, Bahcc1, Bahd1, Baiap2, Baiap2l1, Baiap2l2, Bak1, Banf1, Banp, Bap1, Barhl2, Basp1, Batf2, Bax, Baz1a, Baz1b, Baz2b, BB014433, Bbc3,
Bbip1, Bbof1, Bbs1, Bbs10, Bbs12, Bbs2, Bbs4, Bbs5, Bbs7, Bbs9, Bbx, BC024139, BC024978, BC025920, BC029722, BC034090, BC035947, BC048562, BC049762, Bcam, Bcap31, Bcar1, Bcar3, Bcas1, Bcas2,
Bcas3, Bcat1, Bcat2, Bccip, Bcdin3d, Bche, Bckdha, Bckdhb, Bckdk, Bcl10, Bcl11a, Bcl11b, Bcl2, Bcl2l1, Bcl2l11, Bcl2l12, Bcl2l13, Bcl2l2, Bcl3, Bcl6, Bcl6b, Bcl7a, Bcl7b, Bcl9, Bcl9l,
Bclaf1, Bclaf3, Bcor, Bcorl1, Bcs1l, Bdh1, Bdh2, Bdnf, Bdp1, Becn1, Bend3, Bend5, Best1, Bet1, Bet1l, Bex3, Bfar, Bhlhb9, Bhlhe23, Bhlhe40, Bhlhe41, Bicd1, Bicd2, Bicdl1, Bicdl2,
Bid, Bin1, Bin3, Birc2, Birc5, Birc6, Bivm, Blcap, Blm, Blmh, Bloc1s1, Bloc1s2, Bloc1s3, Bloc1s4, Bloc1s5, Bloc1s6, Bltp1, Blvra, Blvrb, Blzf1, Bmal1, Bmerb1, Bmf, Bmi1, Bmp1,
Bmp2k, Bmp6, Bmp8a, Bmpr1a, Bmpr1b, Bmpr2, Bms1, Bmx, Bmyc, Bnc1, Bnc2, Bnip1, Bnip2, Bnip3, Bnip3l, Boc, Bod1, Bod1l, Bola1, Bola2, Bola3, Boll, Bop1, Bora, Borcs5,
Borcs6, Borcs8, Bpgm, Bphl, Bpnt1, Bpnt2, Bptf, Braf, Brap, Brat1, Brca1, Brca2, Brcc3, Brd1, Brd10, Brd2, Brd3, Brd4, Brd8, Brd9, Brdt, Brf1, Brf2, Bri3bp, Brinp1,
Brinp3, Brip1, Brix1, Brk1, Brme1, Brms1, Brms1l, Brox, Brpf1, Brpf3, Brsk1, Brsk2, Brwd1, Brwd3, Bscl2, Bsdc1, Bsg, Bsn, Bst2, Bsx, Btaf1, Btbd1, Btbd10, Btbd17, Btbd19,
Btbd2, Btbd3, Btbd7, Btbd8, Btbd9, Btd, Btf3, Btf3l4, Btg1, Btg2, Btg3, Btn2a2, Btrc, Bub1, Bub1b, Bub3, Bud13, Bud23, Bud31, Bzw1, Bzw2, C1d, C1galt1, C1galt1c1, C1qbp,
C1qc, C1ql1, C1ql4, C1qtnf2, C1qtnf4, C1qtnf6, C1qtnf7, C2, C2cd2, C2cd2l, C2cd3, C2cd4b, C2cd4c, C2cd5, C730034F03Rik, C8g, Ca10, Ca11, Ca12, Ca14, Ca15, Ca2, Ca3, Ca5a, Ca5b,
Ca6, Ca9, Caap1, Cab39, Cab39l, Cabin1, Cables1, Cables2, Cabp1, Cabp4, Cabyr, Cacfd1, Cachd1, Cacna1a, Cacna1b, Cacna1c, Cacna1e, Cacna1g, Cacna1h, Cacna1i, Cacna1s, Cacna2d1, Cacna2d2, Cacna2d3, Cacnb1,
Cacnb2, Cacnb3, Cacnb4, Cacng2, Cacng3, Cacng4, Cacng7, Cacng8, Cactin, Cacul1, Cacybp, Cad, Cadm1, Cadm2, Cadm3, Cadps2, Cage1, Calcoco1, Calcr, Calcrl, Cald1, Calhm6, Calm1, Calm2, Calm3,
Calr, Calr3, Calu, Caly, Camk1d, Camk1g, Camk2a, Camk2b, Camk2d, Camk2g, Camk2n1, Camk2n2, Camkk2, Camkmt, Camkv, Caml, Camsap1, Camsap2, Camsap3, Camta1, Cand1, Cand2, Cant1, Canx, Cap1,
Cap2, Capn10, Capn15, Capn3, Capn5, Capn7, Caprin1, Caprin2, Caps2, Capza1, Capzb, Card10, Card11, Card19, Carf, Carhsp1, Carinh, Carm1, Carmil1, Carmil3, Carnmt1, Cars1, Cars2, Cartpt, Casc3,
Casd1, Cask, Caskin2, Casp2, Casp3, Casp6, Casp7, Casp8ap2, Casp9, Casq2, Cass4, Cast, Castor2, Casz1, Cat, Catip, Catsper2, Catsperd, Catspere2, Catsperg1, Cbarp, Cbfa2t2, Cbfa2t3, Cbfb, Cbl,
Cblb, Cbln2, Cbln4, Cbr1, Cbr3, Cbr4, Cbs, Cbx1, Cbx2, Cbx4, Cbx5, Cbx6, Cbx7, Cbx8, Cby1, Cc2d1a, Cc2d1b, Cc2d2a, Ccar1, Ccar2, Ccbe1, Ccdc106, Ccdc107, Ccdc112, Ccdc117,
Ccdc12, Ccdc120, Ccdc122, Ccdc124, Ccdc126, Ccdc127, Ccdc13, Ccdc134, Ccdc136, Ccdc137, Ccdc138, Ccdc14, Ccdc146, Ccdc148, Ccdc149, Ccdc15, Ccdc150, Ccdc157, Ccdc158, Ccdc159, Ccdc160, Ccdc162, Ccdc163, Ccdc167, Ccdc169,
Ccdc17, Ccdc171, Ccdc174, Ccdc177, Ccdc18, Ccdc180, Ccdc181, Ccdc184, Ccdc191, Ccdc192, Ccdc22, Ccdc28a, Ccdc28b, Ccdc30, Ccdc32, Ccdc34, Ccdc38, Ccdc39, Ccdc40, Ccdc42, Ccdc43, Ccdc47, Ccdc51, Ccdc57, Ccdc59,
Ccdc60, Ccdc61, Ccdc62, Ccdc66, Ccdc71, Ccdc71l, Ccdc73, Ccdc74a, Ccdc77, Ccdc8, Ccdc81, Ccdc82, Ccdc83, Ccdc85a, Ccdc85b, Ccdc85c, Ccdc86, Ccdc87, Ccdc88b, Ccdc88c, Ccdc9, Ccdc91, Ccdc92, Ccdc92b, Ccdc93,
Ccdc97, Ccer2, Cchcr1, Ccin, Cck, Cckar, Cckbr, Ccl12, Ccl25, Ccl27a, Ccm2, Ccn1, Ccn2, Ccn3, Ccn4, Ccn6, Ccna2, Ccnb1, Ccnb2, Ccnc, Ccnd1, Ccnd2, Ccnd3, Ccndbp1, Ccne1,
Ccne2, Ccnf, Ccng1, Ccng2, Ccnh, Ccni, Ccnj, Ccnjl, Ccnk, Ccnl1, Ccnl2, Ccno, Ccnt1, Ccnt2, Ccny, Ccnyl1, Ccp110, Ccpg1, Ccr10, Ccr9, Ccrl2, Ccs, Ccsap, Ccser1, Cct2,
Cct3, Cct5, Cct6b, Cct7, Cct8, Ccz1, Cd101, Cd109, Cd151, Cd164, Cd164l2, Cd1d1, Cd200, Cd24a, Cd276, Cd28, Cd2bp2, Cd320, Cd37, Cd40, Cd44, Cd46, Cd47, Cd55, Cd59a,
Cd63, Cd81, Cd82, Cd83, Cd9, Cd99l2, Cda, Cdadc1, Cdan1, Cdc123, Cdc14a, Cdc14b, Cdc16, Cdc20, Cdc23, Cdc25a, Cdc25b, Cdc25c, Cdc26, Cdc27, Cdc34, Cdc37, Cdc37l1, Cdc40, Cdc42,
Cdc42bpa, Cdc42bpb, Cdc42bpg, Cdc42ep1, Cdc42ep2, Cdc42ep4, Cdc42ep5, Cdc42se1, Cdc42se2, Cdc45, Cdc50a, Cdc5l, Cdc6, Cdc7, Cdc73, Cdca2, Cdca3, Cdca4, Cdca5, Cdca7, Cdca7l, Cdca8, Cdcp2, Cdh10, Cdh11,
Cdh13, Cdh18, Cdh2, Cdh22, Cdh23, Cdh24, Cdh4, Cdh6, Cdh7, Cdh8, Cdhr1, Cdin1, Cdip1, Cdipt, Cdiptos, Cdk1, Cdk10, Cdk11b, Cdk12, Cdk13, Cdk14, Cdk16, Cdk17, Cdk19, Cdk2,
Cdk20, Cdk2ap1, Cdk2ap2, Cdk4, Cdk5, Cdk5r1, Cdk5r2, Cdk5rap1, Cdk5rap2, Cdk5rap3, Cdk7, Cdk8, Cdk9, Cdkal1, Cdkl1, Cdkl2, Cdkl3, Cdkl5, Cdkn1b, Cdkn2aip, Cdkn2b, Cdkn2c, Cdkn2d, Cdkn3, Cdnf,
Cdo1, Cdon, Cdpf1, Cdr2, Cdr2l, Cds2, Cdt1, Cdv3, Cdyl, Cebpa, Cebpg, Cebpz, Cebpzos, Cecr2, Celf1, Celf2, Celf3, Celf5, Celf6, Celsr1, Celsr2, Celsr3, Cemip2, Cenatac, Cend1,
Cenpa, Cenpb, Cenpc1, Cenpe, Cenpf, Cenph, Cenpi, Cenpk, Cenpl, Cenpn, Cenpo, Cenpp, Cenps, Cenpt, Cenpu, Cenpv, Cenpw, Cenpx, Cep104, Cep112, Cep120, Cep126, Cep128, Cep131, Cep135,
Cep152, Cep162, Cep164, Cep170, Cep170b, Cep19, Cep192, Cep20, Cep250, Cep290, Cep295, Cep295nl, Cep350, Cep41, Cep43, Cep44, Cep55, Cep57, Cep57l1, Cep63, Cep68, Cep70, Cep72, Cep76, Cep78,
Cep83, Cep85, Cep85l, Cep89, Cep95, Cep97, Cept1, Cer1, Cerk, Cerkl, Cers1, Cers2, Cers3, Cers4, Cers5, Cert1, Ces2c, Cetn2, Cetn3, Cetn4, Cfap100, Cfap119, Cfap126, Cfap144, Cfap157,
Cfap161, Cfap184, Cfap20, Cfap206, Cfap20dc, Cfap210, Cfap221, Cfap251, Cfap263, Cfap298, Cfap299, Cfap300, Cfap36, Cfap410, Cfap44, Cfap45, Cfap46, Cfap47, Cfap52, Cfap53, Cfap54, Cfap57, Cfap58, Cfap61, Cfap65,
Cfap69, Cfap74, Cfap91, Cfap97, Cfap97d1, Cfap97d2, Cfdp1, Cfl1, Cfl2, Cflar, Cftr, Cggbp1, Cgn, Cgnl1, Cgrrf1, Ch25h, Chac1, Chac2, Chad, Chadl, Chaf1a, Chaf1b, Champ1, Chat, Chchd1,
Chchd2, Chchd2l2, Chchd3, Chchd4, Chchd5, Chchd6, Chchd7, Chd1, Chd2, Chd3, Chd4, Chd6, Chd7, Chd8, Chd9, Chek1, Chek2, Cherp, Chfr, Chi3l1, Chic1, Chic2, Chid1, Chit1, Chka,
Chkb, Chm, Chmp1a, Chmp2a, Chmp2b, Chmp3, Chmp4b, Chmp5, Chmp6, Chmp7, Chn1, Chodl, Chordc1, Chp1, Chpf, Chpf2, Chrdl2, Chrm3, Chrm5, Chrna4, Chrnb2, Chrne, Chst1, Chst11, Chst12,
Chst15, Chst2, Chst3, Chsy1, Chsy3, Chtf18, Chtf8, Chtop, Chuk, Churc1, Ciao1, Ciao2a, Ciao2b, Ciao3, Ciapin1, Ciart, Cib1, Cib2, Cibar1, Cibar2, Cic, Cideb, Cilk1, Cimap2, Cimap3,
Cimip2b, Cimip5, Cinp, Cip2a, Cipc, Cirbp, Cirsr, Cisd1, Cisd2, Cish, Cit, Cited1, Cited2, Cited4, Ciz1, Ckap2, Ckap2l, Ckap4, Ckap5, Ckb, Ckmt1, Cks1b, Cks2, Clasp1, Clasp2,
Clasrp, Clcc1, Clcf1, Clcn2, Clcn3, Clcn4, Clcn5, Clcn6, Clcn7, Cldn1, Cldn10, Cldn11, Cldn12, Cldn24, Cldn34c1, Cldn4, Cldn7, Cldn9, Cldnd1, Clec10a, Clec16a, Clec2l, Clic1, Clic3, Clic4,
Clip1, Clip2, Clip3, Clk1, Clk2, Clk4, Clmn, Clmp, Cln3, Cln5, Cln6, Cln8, Clns1a, Clp1, Clpb, Clpp, Clptm1, Clptm1l, Clpx, Clspn, Clstn1, Clstn3, Clta, Cltb, Cltc,
Clu, Cluh, Clybl, Cmbl, Cmc1, Cmc2, Cmc4, Cmklr1, Cmpk2, Cmss1, Cmtm3, Cmtm4, Cmtm6, Cmtm7, Cmtr1, Cmtr2, Cnbd2, Cnbp, Cndp2, Cnep1r1, Cnih2, Cnih4, Cnksr3, Cnn3, Cnnm1,
Cnnm2, Cnnm3, Cnot1, Cnot10, Cnot11, Cnot12, Cnot2, Cnot3, Cnot4, Cnot6, Cnot6l, Cnot7, Cnot8, Cnppd1, Cnpy1, Cnpy2, Cnpy3, Cnpy4, Cnr1, Cnrip1, Cnst, Cntd1, Cntfr, Cntln, Cntn1,
Cntn2, Cntn3, Cntn4, Cntn6, Cntnap1, Cntnap2, Cntnap3, Cntnap4, Cntnap5b, Cntrl, Cntrob, Coa3, Coa4, Coa5, Coa6, Coa7, Coasy, Cog1, Cog2, Cog3, Cog4, Cog5, Cog6, Cog7, Cog8,
Coil, Col11a1, Col12a1, Col13a1, Col16a1, Col18a1, Col19a1, Col1a1, Col20a1, Col22a1, Col23a1, Col25a1, Col26a1, Col27a1, Col2a1, Col3a1, Col4a2, Col4a3, Col4a4, Col4a5, Col5a1, Col6a2, Col8a1, Col9a1, Col9a2,
Colec12, Colgalt1, Colgalt2, Commd1, Commd10, Commd1b, Commd2, Commd3, Commd4, Commd5, Commd6, Commd8, Commd9, Comt, Comtd1, Cop1, Copa, Copb1, Copb2, Cope, Copg1, Copg2, Coprs, Cops2, Cops4,
Cops5, Cops6, Cops7a, Cops7b, Cops8, Cops9, Copz1, Copz2, Coq10b, Coq2, Coq3, Coq4, Coq5, Coq6, Coq7, Coq8a, Coq8b, Coq9, Coro1a, Coro1b, Coro1c, Coro2b, Coro6, Coro7, Cotl1,
Cox11, Cox14, Cox15, Cox16, Cox17, Cox18, Cox19, Cox20, Cox5a, Cox5b, Cox5b-ps, Cox6a1, Cox6b1, Cox6b2, Cox6c, Cox7a1, Cox7a2, Cox7a2l, Cox7c, Coxfa4, Cp, Cpa2, Cpap, Cpd, Cpe,
Cpeb2, Cpeb3, Cpeb4, Cplane1, Cplane2, Cpm, Cpne1, Cpne2, Cpne3, Cpne5, Cpox, Cpq, Cpsf1, Cpsf2, Cpsf3, Cpsf4, Cpsf4l, Cpsf6, Cpsf7, Cpt2, Cptp, Cpxm1, Cpz, Cr2, Crabp2,
Cracd, Cracr2a, Cradd, Cramp1, Crat, Crb2, Crbn, Crcp, Creb1, Creb3, Creb3l1, Creb3l2, Creb3l3, Creb3l4, Creb5, Crebl2, Crebrf, Crebzf, Creg1, Creld1, Creld2, Crem, Crh, Crip1, Crip2,
Cript, Crispld2, Crk, Crkl, Crlf3, Crls1, Crmp1, Crnkl1, Crocc, Crot, Crppa, Crtap, Crtc1, Crtc2, Cry1, Cry2, Cryba2, Crybg1, Crybg2, Crygb, Cryl1, Cryz, Cryzl1, Cryzl2, Cs,
Csde1, Cse1l, Csf1, Csf3, Csk, Csmd2, Csmd3, Csnk1a1, Csnk1d, Csnk1e, Csnk1g1, Csnk1g2, Csnk1g3, Csnk2a1, Csnk2a2, Csnk2b, Cspg4b, Cspg5, Cspp1, Csrnp2, Csrnp3, Csrp1, Csrp2, Cst3, Cst9,
Cstad, Cstb, Cstdc2, Cstf1, Cstf2t, Cstf3, Cstl1, Ctbp1, Ctbp2, Ctbs, Ctc1, Ctcf, Ctdnep1, Ctdp1, Ctdsp1, Ctdsp2, Ctdspl, Ctdspl2, Ctf1, Cth, Cthrc1, Ctif, Ctnna2, Ctnna3, Ctnnal1,
Ctnnb1, Ctnnbip1, Ctnnbl1, Ctnnd1, Ctns, Ctps1, Ctps2, Ctr9, Ctsa, Ctsb, Ctsc, Ctsd, Ctsf, Ctsh, Ctsl, Cttnbp2, Cttnbp2nl, Ctu1, Ctu2, Ctxn2, Cubn, Cuedc1, Cuedc2, Cul1, Cul2,
Cul3, Cul4a, Cul4b, Cul5, Cul7, Cul9, Cuta, Cutc, Cux1, Cux2, Cwc15, Cwc22, Cwc25, Cwc27, Cwf19l1, Cwf19l2, Cx3cl1, Cxadr, Cxcl1, Cxcl10, Cxcr4, Cxxc1, Cxxc4, Cxxc5, Cyb561,
Cyb561a3, Cyb561d1, Cyb561d2, Cyb5a, Cyb5b, Cyb5d1, Cyb5d2, Cyb5r1, Cyb5r4, Cyb5rl, Cyc1, Cycs, Cygb, Cyhr1, Cyld, Cyp1b1, Cyp20a1, Cyp27b1, Cyp2d22, Cyp2j13, Cyp2j6, Cyp2r1, Cyp2u1, Cyp39a1, Cyp46a1,
Cyp4f14, Cyp4f15, Cyp4f16, Cyp4f17, Cyp4x1, Cyp51, Cyp7b1, Cyren, Cyrib, Cysrt1, Cystm1, Cyth1, Cyth2, Cyth3, Cyyr1, Czib, D16Ertd472e, D17H6S53E, D2hgdh, D3Ertd751e, D430041D05Rik, D5Ertd579e, D630036H23Rik, D7Ertd443e, D8Ertd738e,
Daam1, Dab1, Dab2, Dab2ip, Dach1, Dach2, Dact1, Dad1, Dag1, Daglb, Dalrd3, Dao, Dap, Dap3, Dapk1, Dapk2, Dapk3, Dars1, Dars2, Daw1, Daxx, Dazap1, Dazap2, Dbf4, Dbi,
Dbil5, Dbn1, Dbnl, Dbp, Dbr1, Dbt, Dcaf1, Dcaf10, Dcaf11, Dcaf12, Dcaf12l1, Dcaf13, Dcaf15, Dcaf17, Dcaf4, Dcaf6, Dcaf7, Dcaf8, Dcakd, Dcbld1, Dcbld2, Dcc, Dcdc2a, Dchs1, Dck,
Dclk1, Dclk2, Dclre1b, Dclre1c, Dcp1a, Dcp1b, Dcp2, Dcph1, Dcps, Dcst1, Dctd, Dctn1, Dctn2, Dctn3, Dctn4, Dctn5, Dctn6, Dcun1d1, Dcun1d2, Dcun1d3, Dcun1d4, Dcun1d5, Dcx, Dcxr, Dda1,
Ddah1, Ddah2, Ddb1, Ddb2, Ddc, Ddhd1, Ddhd2, Ddi2, Ddias, Ddit3, Ddit4, Ddit4l, Ddost, Ddr1, Ddr2, Ddrgk1, Ddt, Ddx10, Ddx11, Ddx17, Ddx18, Ddx19a, Ddx19b, Ddx20, Ddx21,
Ddx23, Ddx24, Ddx25, Ddx27, Ddx31, Ddx39a, Ddx39b, Ddx3x, Ddx41, Ddx42, Ddx43, Ddx46, Ddx47, Ddx49, Ddx50, Ddx51, Ddx52, Ddx54, Ddx55, Ddx56, Ddx59, Ddx6, Deaf1, Decr1, Decr2,
Dedd, Dedd2, Def8, Defb40, Degs1, Degs2, Dek, Dele1, Dennd10, Dennd1a, Dennd1b, Dennd1c, Dennd2a, Dennd2b, Dennd3, Dennd4a, Dennd4b, Dennd4c, Dennd5a, Dennd5b, Dennd6a, Dennd6b, Denr, Depdc1a, Depdc1b,
Depdc5, Depdc7, Depp1, Deptor, Dera, Derl1, Derl2, Derl3, Derpc, Desi1, Desi2, Det1, Dexi, Dffa, Dffb, Dgat1, Dgat2, Dgcr2, Dgcr6, Dgcr8, Dgkd, Dgke, Dgki, Dgkq, Dgkz,
Dguok, Dhcr24, Dhcr7, Dhdds, Dhdh, Dhfr, Dhh, Dhodh, Dhps, Dhrs1, Dhrs11, Dhrs4, Dhrs7, Dhrs7b, Dhtkd1, Dhx15, Dhx16, Dhx29, Dhx30, Dhx32, Dhx33, Dhx34, Dhx35, Dhx36, Dhx37,
Dhx38, Dhx40, Dhx57, Dhx8, Dhx9, Diablo, Diaph1, Diaph2, Diaph3, Dicer1, Dido1, Dimt1, Dip2a, Dipk1a, Dipk1b, Dipk1c, Dipk2a, Diras2, Dis3, Dis3l, Dis3l2, Disc1, Disp1, Disp2, Disp3,
Dixdc1, Dkc1, Dkk2, Dlat, Dlc1, Dld, Dlec1, Dleu7, Dlg1, Dlg3, Dlg4, Dlg5, Dlgap3, Dlgap4, Dlgap5, Dlk1, Dll1, Dll3, Dll4, Dlst, Dlx1, Dlx3, Dlx5, Dlx6, Dmac1,
Dmac2, Dmac2l, Dmap1, Dmc1, Dmd, Dmrt2, Dmrta1, Dmrta2, Dmrtb1, Dmtf1, Dmwd, Dmxl1, Dna2, Dnaaf1, Dnaaf10, Dnaaf11, Dnaaf19, Dnaaf4, Dnaaf5, Dnah1, Dnah10, Dnah14, Dnah17, Dnah6, Dnah7a,
Dnah7c, Dnah9, Dnai1, Dnai2, Dnai3, Dnai4, Dnai7, Dnaja1, Dnaja2, Dnaja3, Dnajb1, Dnajb14, Dnajb2, Dnajb3, Dnajb4, Dnajb5, Dnajb6, Dnajb9, Dnajc1, Dnajc10, Dnajc11, Dnajc13, Dnajc14, Dnajc15, Dnajc16,
Dnajc17, Dnajc18, Dnajc19, Dnajc2, Dnajc22, Dnajc24, Dnajc25, Dnajc27, Dnajc28, Dnajc3, Dnajc30, Dnajc4, Dnajc5, Dnajc6, Dnajc7, Dnajc8, Dnal1, Dnal4, Dnali1, Dnase1l1, Dnase1l2, Dnase2a, Dner, Dnhd1, Dnlz,
Dnm1, Dnm2, Dnm3, Dnmt1, Dnmt3a, Dnmt3b, Dnpep, Dnph1, Dnttip1, Dnttip2, Doc2a, Dock11, Dock2, Dock3, Dock4, Dock5, Dock6, Dock8, Dock9, Dohh, Dok1, Dok2, Dok4, Dok5, Dolk,
Dolpp1, Donson, Dop1a, Dop1b, Dot1l, Dpagt1, Dpcd, Dpf1, Dpf2, Dpf3, Dph1, Dph2, Dph3, Dph5, Dph6, Dph7, Dpm1, Dpm2, Dpm3, Dpp3, Dpp4, Dpp6, Dpp7, Dpp8, Dpp9,
Dpy19l1, Dpy19l2, Dpy19l3, Dpy19l4, Dpy30, Dpyd, Dpys, Dpysl2, Dpysl3, Dpysl4, Dpysl5, Dqx1, Dr1, Dram1, Dram2, Drap1, Draxin, Drc1, Drc10, Drc11, Drc12, Drc2, Drc3, Drc4, Drc5,
Drc8, Drg1, Drg2, Drgx, Drosha, Dscc1, Dse, Dsel, Dsn1, Dst, Dstn, Dstyk, Dtd2, Dtl, Dtwd1, Dtwd2, Dtx1, Dtx2, Dtx3, Dtx4, Dtymk, Duox2, Dus1l, Dus2, Dus3l,
Dus4l, Dusp1, Dusp10, Dusp11, Dusp12, Dusp13, Dusp14, Dusp15, Dusp16, Dusp18, Dusp19, Dusp23, Dusp28, Dusp3, Dusp4, Dusp5, Dusp6, Dusp7, Dusp8, Dusp9, Dut, Dux, Dvl1, Dvl2, Dvl3,
Dxo, Dydc1, Dym, Dync1h1, Dync1i2, Dync1li1, Dync1li2, Dync2h1, Dync2i1, Dync2li1, Dynll1, Dynll2, Dynlrb1, Dynlrb2, Dynlt1, Dynlt2b, Dynlt3, Dyrk1a, Dyrk1b, Dyrk2, Dyrk3, Dysf, Dzank1, Dzip1, Dzip3

Transcription factor: Prdm13 (PR domain containing 13)
